# POU domain binding

Organism: Bos taurus
Source: Gene Ontology annotations
Aspect: molecular function
Evidence codes: IEA electronic annotation

Binding to a POU domain of a protein. The POU domain is a bipartite DNA binding domain composed of two subunits separated by a non-conserved region of 15-55 amino acids; it is found in several eukaryotic transcription factors.

Genes annotated directly: enables, IEA (5):
POU2AF1, NFKBIZ, AR, POU2AF2, POU2AF3

Identifier: GO:0070974
Parent terms: is a protein domain specific binding
